# Germ cell neoplasia

Organism: Homo sapiens
Source: Human Phenotype Ontology gene annotations

Genes with this phenotype in their diseases (2):
- RNF43 (ring finger protein 43): Serrated polyposis syndrome (ORPHA:157798, very rare)
- AR (androgen receptor): Partial androgen insensitivity syndrome (ORPHA:90797, occasional); Complete androgen insensitivity syndrome (ORPHA:99429, very rare)

Further genes annotated to more specific terms (45):
AKT1, APC2, BCL10, CDH1, CDKN1C, CDKN2A, CHEK2, CTNNB1, DHH, DHX37, DICER1, ERBB2, FGFR2, FGFR3, GATA4, GeneID:105259599, IGF2, KCNQ1, KCNQ1OT1, KEAP1, KIT, MAP3K1, MDM2, MNX1, MSH3,
NR0B1, NR5A1, NSD1, OPCML, PAX6, PDE11A, PIK3CA, PRKAR1A, PRKN, PSMD12, SETBP1, SOX9, SRY, STK11, STS, TP53, VAMP7, WT1, WWOX, ZFPM2

Identifier: HP:0100728
Parent terms: is a Gonadal neoplasm
Child terms with annotated genes: Gonadoblastoma (18); Teratoma (12); Trophoblastic tumor (8); Germinoma (16)
